Organism: Mus musculus
Source: RegNetwork

Targets (5):
Ash2l, Smarcd1, Nkx2-5, Setd7, Wnt5a

Regulator: Tbx1 (T-box 1)
